microRNA set: TBC1D17
Species: Homo sapiens
Database: miEAA, miRTarBase mature

microRNAs (7):
- hsa-miR-17-5p
- hsa-miR-335-5p
- hsa-miR-519d-3p
- hsa-miR-20b-5p
- hsa-miR-106b-5p
- hsa-miR-93-5p
- hsa-miR-20a-5p
